Organism: Homo sapiens
Source: miEAA, NPInter mature

microRNAs (21):
hsa-miR-4295, hsa-miR-216a-3p, hsa-miR-1224-3p, hsa-miR-454-3p, hsa-miR-382-5p, hsa-miR-186-3p, hsa-miR-3064-3p, hsa-miR-376a-3p, hsa-miR-3666, hsa-miR-877-3p, hsa-miR-130a-3p, hsa-miR-130b-3p, hsa-miR-103a-2-5p, hsa-miR-1197, hsa-miR-301b-3p, hsa-miR-376b-3p, hsa-miR-652-3p, hsa-miR-376c-3p, hsa-miR-452-3p, hsa-miR-301a-3p, hsa-miR-135b-5p

microRNA set: NAA60
